Postural Orthostatic Tachycardia Syndrome
Homo sapiens, DisGeNET, all sources

UMLS: C1299624
Class: Disease or Syndrome

Score below 0.1, mostly text-mined (25):
SLC6A2 ADRB2 AGTR1 ADRA1A ADRA2B AGT BRS3 CD59 DBH EDNRA ELK3 EPHB1 GPR42 NOS3 REN SHBG SSTR4 SELENBP1 LPAR2 CXCR6 SLC44A1 FLVCR1 CCHCR1 RETN ACKR3
